acute vascular insufficiency of intestine
Homo sapiens, Harmonizome dataset DISEASES Text-mining Gene-Disease Association Evidence Scores

Set type: disease
Association: gene-disease associations from automated text-mining of biomedical literature
Measurement: association by text-mining

Genes (10):
CEP290, NOVA2, OCLN, IL6, TNF, TJP1, GOT2, GDNF, SOD2, HSPA4
